# spondylometaphyseal dysplasia Kozlowski type

Organism: Homo sapiens
Source: Rat Genome Database disease ontology annotations
Evidence codes: EXP inferred from experiment; IAGP association of genotype and phenotype

A spondylometaphyseal dysplasia characterized by vetebral platyspondyly and overfaced pedicles, scoliosis, and mild metaphyseal abnormalities in the pelvis that has material basis in heterozygous mutation in the TRPV4 gene on chromosome 12q24.11.

Genes annotated directly (1):
- TRPV4 (transient receptor potential cation channel subfamily V member 4): EXP from CTD; IAGP from ClinVar; IAGP from OMIM; 10 more

Identifier: DOID:0111554
Synonyms: dysmorphism arthrogryposis skeletal maturation advanced; Jequier-Kozlowski syndrome; skeletal dysplasia Jequier-Kozlowski type; SMDK; SMD, Kozlowski Type
Parent terms: is a autosomal dominant disease; is a spondylometaphyseal dysplasia
